Organism: Mus musculus
Source: Mouse Genome Informatics, Mammalian Phenotype annotations of single-gene genotypes

Genes whose perturbation gives this phenotype (84):
- Abi1 (abl interactor 1): Abi1<tm1Pen>/Abi1<tm1Pen> PMID:21173240
- Agtr2 (angiotensin II receptor, type 2): Agtr2<tm1Tin>/Y PMID:14597675
- Angpt1 (angiopoietin 1): Angpt1<tm1Sato>/Angpt1<tm1Sato> PMID:8980224; Angpt1<tm2Sato>/Angpt1<tm2Sato> PMID:8980224
- Angptl4 (angiopoietin-like 4): Angptl4<tm1Vlcg>/Angptl4<tm1Vlcg> PMID:21832056
- Arhgap31 (Rho GTPase activating protein 31): Arhgap31<tm1.2Itl>/Arhgap31<tm1.2Itl> PMID:27270835
- Arhgef4 (Rho guanine nucleotide exchange factor 4): Arhgef4<tm1Taki>/Arhgef4<tm1Taki> PMID:19897489
- Atp2a2 (ATPase, Ca++ transporting, cardiac muscle, slow twitch 2): Atp2a2<tm1.1Raco>/Atp2a2<+> PMID:24920669
- Bcas3 (BCAS3 microtubule associated cell migration factor): Bcas3<tm1.1Msin>/Bcas3<tm1.1Msin> PMID:29618843
- Ccdc88a (coiled coil domain containing 88A): Ccdc88a<tm1Mat>/Ccdc88a<tm1Mat> PMID:18264090
- Ccl2 (C-C motif chemokine ligand 2): Ccl2<tm1Rol>/Ccl2<tm1Rol> PMID:11485904
- Ccm2 (cerebral cavernous malformation 2): Ccm2<Gt(RRG051)Byg>/Ccm2<Gt(RRG051)Byg> PMID:19151728; Ccm2<tm1.1Kwhi>/Ccm2<tm1.1Kwhi> PMID:19151728
- Ccn2 (cellular communication network factor 2): Ccn2<tm1Kml>/Ccn2<tm1Kml> PMID:12736220
- Cd151 (CD151 antigen): Cd151<tm1Mhe>/Cd151<tm1Mhe> PMID:17023588
- Cd44 (CD44 antigen): Cd44<tm1Mak>/Cd44<tm1Mak> PMID:16816384
- Cdh5 (cadherin 5): Cdh5<tm1Hub>/Cdh5<tm1Hub> PMID:10207135
- Cemip (cell migration inducing protein, hyaluronan binding): Cemip<tm1.1Okda>/Cemip<tm1.1Okda> PMID:28284715
- Chm (CHM Rab escort protein): Chm<tm1Jvdh>/Chm<+> PMID:15242790; Chm<tm1Jvdh>/Y PMID:15242790
- Clic4 (chloride intracellular channel 4): Clic4<tm1Jce>/Clic4<tm1Jce> PMID:19197003
- Crebbp (CREB binding protein): Crebbp<Gt(U-San)112Imeg>/Crebbp<Gt(U-San)112Imeg> PMID:10216070; Crebbp<tm1Sis>/Crebbp<tm1Sis> PMID:10906457
- Ctss (cathepsin S): Ctss<tm1Hap>/Ctss<tm1Hap> PMID:12600886
- Dcbld2 (discoidin, CUB and LCCL domain containing 2): Dcbld2<tm1.1Mhms>/Dcbld2<tm1.1Mhms> PMID:24177422
- Dusp3 (dual specificity phosphatase 3 (vaccinia virus phosphatase VH1-related)): Dusp3<tm1Srah>/Dusp3<tm1Srah> PMID:24886454
- Egfl7 (EGF-like domain 7): Egfl7<Gt(OST80956)Lex>/Egfl7<Gt(OST80956)Lex> PMID:17626061
- Elk3 (ETS transcription factor ELK3): Elk3<tm1.2Ics>/Elk3<tm1.2Ics> PMID:25203538
- Eng (endoglin): Eng<tm1Dyl>/Eng<tm1Dyl> PMID:10348742
- Epo (erythropoietin): Epo<tm1Jae>/Epo<tm1Jae> PMID:15531367
- Epor (erythropoietin receptor): Epor<tm1Jae>/Epor<tm1Jae> PMID:15531367
- Esam (endothelial cell-specific adhesion molecule): Esam<tm1Tq>/Esam<tm1Tq> PMID:12819200
- Esm1 (endothelial cell-specific molecule 1): Esm1<tm1.1Rha>/Esm1<tm1.1Rha> PMID:25057127
- F11r (F11 receptor): F11r<Gt(KST235)Byg>/F11r<Gt(KST235)Byg> PMID:16809549
- Fbln5 (fibulin 5): Fbln5<tm1Eno>/Fbln5<tm1Eno> PMID:20197418; Fbln5<tm1.1Hiya>/Fbln5<tm1.1Hiya> PMID:20197418
- Fbxw7 (F-box and WD-40 domain protein 7): Fbxw7<tm1Kin>/Fbxw7<tm1Kin> PMID:14672936
- Flvcr2 (feline leukemia virus subgroup C cellular receptor 2): Flvcr2<tm1.2Tda>/Flvcr2<tm1.2Tda> PMID:32369453
- Folh1 (folate hydrolase 1): Folh1<tm1Nle>/Folh1<tm1Nle> PMID:16809768
- Foxf1 (forkhead box F1): Foxf1<em1Vvk>/Foxf1<+> PMID:31199666
- Fzd4 (frizzled class receptor 4): Fzd4<tm1Nat>/Fzd4<tm1Nat> PMID:33497368; Fzd4<tm1.1Lex>/Fzd4<tm1.1Lex> PMID:21743011
- G6pdx (glucose-6-phosphate dehydrogenase X-linked): G6pdx<a-m1Neu>/Y PMID:12777375
- Gpr4 (G protein-coupled receptor 4): Gpr4<tm1Mglg>/Gpr4<tm1Mglg> PMID:22045552
- Gt(ROSA)26Sor (gene trap ROSA 26, Philippe Soriano): Gt(ROSA)26Sor<tm1(RNAi:Bmpr2)Dliu>/Gt(ROSA)26Sor<+> PMID:17496203
- Hif1a (hypoxia inducible factor 1, alpha subunit): Hif1a<tm1Rsjo>/Hif1a<tm1Rsjo> PMID:9606183; Hif1a<tm2Rsjo>/Hif1a<tm2Rsjo> PMID:9606183
- Icam1 (intercellular adhesion molecule 1): Icam1<tm1Bay>/Icam1<tm1Bay> PMID:17291995
- Itgb4 (integrin beta 4): Itgb4<tm2Fgg>/Itgb4<tm2Fgg> PMID:15542431
- Jcad (junctional cadherin 5 associated): Jcad<tm1Kih>/Jcad<tm1Kih> PMID:28705794
- Klf5 (Kruppel-like transcription factor 5): Klf5<tm1Rng>/Klf5<+> PMID:12101409
- Lrp5 (low density lipoprotein receptor-related protein 5): Lrp5<tm1Dgen>/Lrp5<tm1Dgen> PMID:33497368; Lrp5<em1Xjz>/Lrp5<em1Xjz> PMID:33497368
- Map3k3 (mitogen-activated protein kinase kinase kinase 3): Map3k3<tm1Bisu>/Map3k3<tm1Bisu> PMID:10700190
- Mapk7 (mitogen-activated protein kinase 7): Mapk7<tm1Kda>/Mapk7<tm1Kda> PMID:12093914; Mapk7<tm1Wnt>/Mapk7<tm1Wnt> PMID:12221099
- Memo1 (mediator of cell motility 1): Memo1<m1Will>/Memo1<m1Will> PMID:26746790
- Mirc55: Mirc55<tm1.1Eno>/Mirc55<tm1.1Eno> PMID:18694565; Mirc55<tm1.1Cjku>/Mirc55<tm1.1Cjku> PMID:18987025
- Mmp13 (matrix metallopeptidase 13): Mmp13<tm1Jdar>/Mmp13<tm1Jdar> PMID:17275784; Mmp13<tm1Jdar>/Mmp13<tm1Jdar> PMID:19590036
- Mmp14 (matrix metallopeptidase 14 (membrane-inserted)): Mmp14<tm1Ktry>/Mmp14<tm1Ktry> PMID:10737763
- Mmp2 (matrix metallopeptidase 2): Mmp2<tm1Ito>/Mmp2<tm1Ito> PMID:12506102
- Mmp25 (matrix metallopeptidase 25): Mmp25<Gt(IST14198E10)Tigm>/Mmp25<Gt(IST14198E10)Tigm> PMID:38570687
- Nostrin (nitric oxide synthase trafficker): Nostrin<tm1.1Oess>/Nostrin<tm1.1Oess> PMID:22751148
- Notch1 (notch 1): Notch1<tm1Grid>/Notch1<tm1Grid> PMID:10837027
- Nr2f2 (nuclear receptor subfamily 2, group F, member 2): Nr2f2<tm1Tsa>/Nr2f2<tm1Tsa> PMID:10215630
- Nrarp (Notch-regulated ankyrin repeat protein): Nrarp<tm1Vlcg>/Nrarp<tm1Vlcg> PMID:19154719; Nrarp<tm1Vlcg>/Nrarp<+> PMID:19154719
- Nrp1 (neuropilin 1): Nrp1<tm1Hfu>/Nrp1<tm1Hfu> PMID:10518505; Nrp1<tm1.1Izac>/Nrp1<tm1.1Izac> PMID:24401374
- Pdgfrb (platelet derived growth factor receptor, beta polypeptide): Pdgfrb<tm1Sor>/Pdgfrb<tm1Sor> PMID:16690964
- Peak1 (pseudopodium-enriched atypical kinase 1): Peak1<tm1.2Itl>/Peak1<tm1.2Itl> PMID:29872538; Peak1<tm1.2Itl>/Peak1<+> PMID:29872538
- Pknox1 (Pbx/knotted 1 homeobox): Pknox1<Gt(OST71835)Lex>/Pknox1<Gt(OST71835)Lex> PMID:16847320
- Plat (plasminogen activator, tissue): Plat<tm1Mlg>/Plat<tm1Mlg> PMID:11557572
- Plaur (plasminogen activator, urokinase receptor): Plaur<tm1Jld>/Plaur<tm1Jld> PMID:11557572
- Pld1 (phospholipase D1): Pld1<tm1.1Mafr>/Pld1<tm1.1Mafr> PMID:23131846
- Plekhg5 (pleckstrin homology and RhoGEF domain containing G5): Plekhg5<tm1.1Jbar>/Plekhg5<tm1.1Jbar> PMID:18757825
- Plg (plasminogen): Plg<tm1Jld>/Plg<tm1Jld> PMID:11557572; Plg<tm1Jld>/Plg<+> PMID:11557572
- Rac2 (Rac family small GTPase 2): Rac2<tm1Mddw>/Rac2<tm1Mddw> PMID:18068132
- Ramp2 (receptor (calcitonin) activity modifying protein 2): Ramp2<tm1.1Tash>/Ramp2<+> PMID:18097473
- Rap1a (Rap1a member of RAS oncogene family): Rap1a<tm1Laaq>/Rap1a<tm1Laaq> PMID:18625726
- Rnf7 (ring finger protein 7): Rnf7<Gt(XE423)Byg>/Rnf7<Gt(XE423)Byg> PMID:22118770
- Robo4 (roundabout guidance receptor 4): Robo4<tm1Kzh>/Robo4<tm1Kzh> PMID:24355925
- Runx2 (runt related transcription factor 2): Runx2<tm1Mjo>/Runx2<tm1Mjo> PMID:20181744
- Scd1 (stearoyl-Coenzyme A desaturase 1): Scd1<tm1Ntam>/Scd1<tm1Ntam> PMID:36142371
- Sdc2 (syndecan 2): Sdc2<tm1d(KOMP)Wtsi>/Sdc2<tm1d(KOMP)Wtsi> PMID:30952866
- Sdc4 (syndecan 4): Sdc4<tm1Goe>/Sdc4<tm1Goe> PMID:11160142; Sdc4<tm1Goe>/Sdc4<+> PMID:11160142
- Serpine1 (serine (or cysteine) peptidase inhibitor, clade E, member 1): Serpine1<tm1Mlg>/Serpine1<tm1Mlg> PMID:11059781
- Shc1 (src homology 2 domain-containing transforming protein C1): Shc1<tm1Paw>/Shc1<tm1Paw> PMID:10809671
- Smad5 (SMAD family member 5): Smad5<tm1Cxd>/Smad5<tm1Cxd> PMID:10079220
- Tlr2 (toll-like receptor 2): Tlr2<tm1Kir>/Tlr2<tm1Kir> PMID:20708624
- Tlr4 (toll-like receptor 4): Tlr4<Lps-d>/Tlr4<Lps-d> PMID:20708624
- Tmem201 (transmembrane protein 201): Tmem201<em2Smoc>/Tmem201<em2Smoc> PMID:35311970
- Tnni2 (troponin I, skeletal, fast 2): Tnni2<tm1Sgao>/Tnni2<+> PMID:25340332
- Vash2 (vasohibin 2): Vash2<tm1Ysat>/Vash2<tm1Ysat> PMID:19204325; Vash2<tm1Ysat>/Vash2<+> PMID:19204325
- Vegfa (vascular endothelial growth factor A): Vegfa<tm1Pec>/Vegfa<tm1Pec> PMID:10229225; Vegfa<tm1Dco>/Vegfa<+> PMID:8602241

Phenotype: decreased angiogenesis
reduced process of blood vessel formation and the subsequent remodeling process; does not refer to the initial establishment of the vascular network
Identifier: MP:0005602
Synonyms: reduced angiogenesis
Parent terms: is a abnormal angiogenesis
